cortical microtubule
Homo sapiens, Harmonizome dataset COMPARTMENTS Text-mining Protein Localization Evidence Scores

Arrays of microtubules underlying and connected to the plasma membrane in the cortical cytosol. (Gene Ontology, GO_0055028)

Set type: cellular component
Association: protein-cellular component associations from automated text-mining of biomedical literature
Measurement: association by text-mining

Genes (62):
- TUBA1C (tubulin alpha 1c)
- MAP4 (microtubule associated protein 4)
- TUBA3D (tubulin alpha 3d)
- TUBA3C (tubulin alpha 3c)
- PSORS1C2 (psoriasis susceptibility 1 candidate 2)
- LEFTY1 (left-right determination factor 1)
- TUBA1A (tubulin alpha 1a)
- MAP2 (microtubule associated protein 2)
- LEFTY2 (left-right determination factor 2)
- CLASP1 (cytoplasmic linker associated protein 1)
- TTLL9 (tubulin tyrosine ligase like 9)
- MAPT (microtubule associated protein tau)
- TRMT1 (tRNA methyltransferase 1)
- WNT8A (Wnt family member 8A)
- TTLL1 (TTL family tubulin polyglutamylase complex subunit L1)
- TTL (tubulin tyrosine ligase)
- ANO5 (anoctamin 5)
- KANK1 (KN motif and ankyrin repeat domains 1)
- SIVA1 (SIVA1 apoptosis inducing factor)
- KIF21A (kinesin family member 21A)
- USP4 (ubiquitin specific peptidase 4)
- MAP7 (microtubule associated protein 7)
- DIAPH2 (diaphanous related formin 2)
- BOLL (boule RNA binding protein)
- MAPRE1 (microtubule associated protein RP/EB family member 1)
- ATN1 (atrophin 1)
- DCTN2 (dynactin subunit 2)
- TXNL1 (thioredoxin like 1)
- EVL (Enah/Vasp-like)
- CEP135 (centrosomal protein 135)
- VPS11 (VPS11 core subunit of CORVET and HOPS complexes)
- PPFIA3 (PPFI scaffold protein A3)
- ERC1 (ELKS/RAB6-interacting/CAST family member 1)
- PPFIA1 (PPFI scaffold protein A1)
- KIF11 (kinesin family member 11)
- CNTLN (centlein)
- DIAPH3 (diaphanous related formin 3)
- CHL1 (cell adhesion molecule L1 like)
- NDEL1 (nudE neurodevelopment protein 1 like 1)
- ARG2 (arginase 2)
- AGAP2 (ArfGAP with GTPase domain, ankyrin repeat and PH domain 2)
- NUMA1 (nuclear mitotic apparatus protein 1)
- ECT2 (epithelial cell transforming 2)
- USP9X (ubiquitin specific peptidase 9 X-linked)
- GPR176 (G protein-coupled receptor 176)
- TUBB (tubulin beta class I)
- DCTN1 (dynactin subunit 1)
- CCNA2 (cyclin A2)
- NIN (ninein)
- STOM (stomatin)
- CYCS (cytochrome c, somatic)
- TPX2 (TPX2 microtubule nucleation factor)
- CCNB1 (cyclin B1)
- PTS (6-pyruvoyltetrahydropterin synthase)
- PTBP1 (polypyrimidine tract binding protein 1)
- PAFAH1B1 (platelet activating factor acetylhydrolase 1b regulatory subunit 1)
- IQGAP1 (IQ motif containing GTPase activating protein 1)
- MGAT4C (MGAT4 family member C)
- PCNT (pericentrin)
- EEF1A1P6 (eukaryotic translation elongation factor 1 alpha 1 pseudogene 6)
- PTGS1 (prostaglandin-endoperoxide synthase 1)
- SLC25A16 (solute carrier family 25 member 16)
